pyrimidine dimer repair by nucleotide-excision repair
Nakaseomyces glabratus CBS 138, Gene Ontology annotations

The repair of UV-induced T-T, C-T, and C-C dimers by the recognition and removal of the damaged DNA strand from the DNA helix as an oligonucleotide. The small gap left in the DNA helix is filled in by the sequential action of DNA polymerase and DNA ligase.

Identifier: GO:0000720
Parent terms: is a nucleotide-excision repair; is a pyrimidine dimer repair
Aspect: biological process
Evidence codes: IEA electronic annotation

Genes annotated directly (1):
- CAGL0K07766g: acts upstream of or within, IEA
